Organism: Homo sapiens
Source: miEAA, miRTarBase mature

microRNAs (20):
hsa-miR-148b-5p, hsa-miR-16-2-3p, hsa-miR-192-3p, hsa-miR-195-3p, hsa-miR-19a-3p, hsa-miR-19b-3p, hsa-miR-2116-5p, hsa-miR-302a-5p, hsa-miR-3168, hsa-miR-3199, hsa-miR-365a-5p, hsa-miR-365b-5p, hsa-miR-4477a, hsa-miR-5010-3p, hsa-miR-5571-5p, hsa-miR-5584-3p, hsa-miR-6874-3p, hsa-miR-8052, hsa-miR-8066, hsa-miR-95-5p

microRNA set: TMEM117
